peritonitis
Mus musculus, Alliance of Genome Resources disease annotations

A gastrointestinal system disease that involves inflammation of the peritoneum resulting from perforation of the gastrointestinal tract, which produces immediate chemical inflammation followed shortly by infection from intestinal organisms. Peritonitis can also result from appendicitis, diverticulitis, strangulating intestinal obstruction, pancreatitis, pelvic inflammatory disease, mesenteric ischemia, intraperitoneal blood, barium, or peritoneo-systemic shunts, drains, and dialysis catheters in the peritoneal cavity. The symptoms include abdominal pain and tenderness, fever, fluid in the abdomen, nausea, vomiting and low urine output.

Identifier: DOID:8283
Synonyms: acute generalized peritonitis; primary bacterial peritonitis; primary peritonitis; Retractile mesenteritis; sclerosing mesenteritis; secondary peritonitis
Parent terms: is a Intraabdominal Infections; is a Peritoneal Diseases
Evidence codes: IEA electronic annotation

Associated genes (22):
- A2m (alpha-2-macroglobulin): marker via orthology, IEA based on A2m (Rno)
- Ada (adenosine deaminase): implicated via orthology, IEA based on Ada (Rno)
- Aldob (aldolase B, fructose-bisphosphate): marker via orthology, IEA based on Aldob (Rno)
- Becn1 (beclin 1, autophagy related): marker via orthology, IEA based on Becn1 (Rno)
- Ccl4 (C-C motif chemokine ligand 4): marker via orthology, IEA based on CCL4L2 (Hsa)
- Csf3 (colony stimulating factor 3 (granulocyte)): implicated via orthology, IEA based on CSF3 (Hsa)
- Esr1 (estrogen receptor 1 (alpha)): implicated via orthology, IEA based on Esr1 (Rno)
- Esr2 (estrogen receptor 2 (beta)): implicated via orthology, IEA based on Esr2 (Rno)
- Foxp1 (forkhead box P1): implicated via orthology, IEA based on FOXP1 (Hsa)
- Gstp1 (glutathione S-transferase, pi 1): implicated via orthology, IEA based on GSTP1 (Hsa)
- Gstp2 (glutathione S-transferase, pi 2): implicated via orthology, IEA based on GSTP1 (Hsa)
- Gstp3 (glutathione S-transferase pi 3): implicated via orthology, IEA based on GSTP1 (Hsa)
- Gusb (glucuronidase, beta): marker via orthology, IEA based on Gusb (Rno)
- Il6 (interleukin 6): marker via orthology, IEA based on IL6 (Hsa), Il6 (Rno)
- Mir155 (microRNA 155): marker via orthology, IEA based on MIR155 (Hsa)
- Nppa (natriuretic peptide type A): implicated via orthology, IEA based on NPPA (Hsa)
- Plat (plasminogen activator, tissue): implicated via orthology, IEA based on PLAT (Hsa)
- Plau (plasminogen activator, urokinase): implicated via orthology, IEA based on PLAU (Hsa)
- Serpinf1 (serine (or cysteine) peptidase inhibitor, clade F, member 1): marker via orthology, IEA based on SERPINF1 (Hsa)
- Tlr2 (toll-like receptor 2): implicated via orthology, IEA based on TLR2 (Hsa)
- Tnf (tumor necrosis factor): marker via orthology, IEA based on TNF (Hsa), Tnf (Rno)
- Xdh (xanthine dehydrogenase): marker via orthology, IEA based on Xdh (Rno)
